# HP_CARDIOMYOCYTE_HYPERTROPHY

Organism: Homo sapiens
Source: MSigDB 2026.2.Hs, Human Phenotype Ontology

Cardiomyocyte hypertrophy. An increase in cell size, enhanced protein synthesis, and heightened organization of the sarcomere within cardiac myocytes. [PMID:15066961, PMID:7626345]

Members (11):
EMD, GYG1, DSP, ACTN2, KLHL24, TNNI3, DOLK, ACTC1, ALPK3, GYS1, VCL

Exact source: HP:0031319
